ceh-19 (Homeobox protein ceh-19) (part 2 of 4)
Caenorhabditis elegans, TF2DNA, genes with a predicted binding site upstream

Predicted targets, continued:
twk-46, ZK938.10, kcnl-2, Y39A3CR.5, lin-41, srz-37, inx-1, phip-1, aprt-1, txt-1, F48E3.2, ubc-21, hsp-43, pen-2, snt-7, Y18H1A.9, nas-19, dpyd-1, W06G6.11, gtnt-30, F10A3.16, F11A1.2, C24D10.5, pxf-1, rhgf-3,
Y97E10AL.1, srt-5, dhhc-6, Y25C1A.6, ZK909.3, jmjd-4, Y102A11A.1, fbxb-96, fbxa-97, cutl-25, bkip-1, sra-11, fbxb-29, Y55B1AR.2, ZK1225.5, pat-3, gtnt-34, F23D12.3, C06C6.9, spat-1, B0496.6, F10D2.10, Y55B1BR.5, Y46E12A.5, ZK945.7,
ZC434.4, npp-8, F22E5.21, F14D7.12, rab-21, nra-1, rund-1, myo-1, W08G11.1, ZK945.8, spp-3, lsm-3, F56H6.9, F09C11.1, srd-51, calm-1, Y32G9A.5, unc-83, atg-9, ZC434.8, ZK353.5, Y39A1A.10, srv-29, phkg-1, R148.7,
cysl-3, C24H12.4, Y69A2AR.27, pals-7, unc-58, F31B9.3, dot-1.5, C41D7.1, fem-2, F44B9.8, plg-1, bath-15, fat-3, ufbp-1, ckr-1, Y40B1A.2, F11C1.7, T22B11.3, pqn-53, irld-45, rol-3, F08G5.3, F36H5.8, F41E6.12, tnsl-1,
H35B03.2, W06F12.3, clec-265, ZK1290.10, gyf-1, F36H5.13, garr-1, W10G11.2, pud-3, bath-43, bra-1, sre-4, lbp-3, C29F9.12, ddx-19, C50F4.4, K02E11.7, T04C12.7, D2092.10, B0034.4, F32H2.12, Y69A2AR.16, C09H5.7, VC27A7L.1, C49A9.1,
flp-17, T23F2.2, abf-5, cfi-1, plx-1, B0207.11, T27A10.5, eif-2Bepsilon, C18B2.4, Y23H5B.3, fbxa-127, algn-6, ife-4, srx-43, gly-2, pyt-1, C07G1.6, Y51A2A.5, aex-6, grl-7, W03D8.3, acr-15, Y75B7B.2, Y57G7A.6, rpl-34,
vps-35, T16G1.3, ZK1236.1, C17G10.3, F32D8.3, gsnl-1, twk-4, mdt-6, F28C6.10, F36H9.1, Y17G7B.23, ect-2, gtnt-3, srx-88, abu-8, nop-1, icpp-55, ire-1, Y48E1C.2, ins-35, Y37H9A.1, str-265, asp-3, srbc-66, frpr-19,
flwr-1, F59A6.10, math-8, C49A1.1, math-40, Y48A6C.6, nab-1, pde-12, srx-80, C31G12.3, Y105C5B.17, T23B3.5, C53A5.17, B0554.2, Y43C5A.3, nhr-108, nep-23, R07E4.1, F19B10.6, T23H2.3, cogc-8, T28A11.20, F46C8.1, ears-1, gur-5,
F59F3.6, pold-2, prmt-7, clec-175, col-50, nssp-33, H04M03.11, txt-7, C53C11.2, F54D5.15, F01D5.3, C01G12.7, nlp-31, B0416.4, Y52B11A.10, Y25C1A.8, ugt-54, C49G7.1, fipr-16, 21ur-13999, M01G12.6, Y53F4B.43, cpg-4, sri-25, qdpr-1,
T02H6.4, col-56, hlh-26, sek-1, his-69, T15B7.17, pcp-2, C14A4.12, klp-7, F58H1.6, ifas-2, gip-2, F53C3.7, phf-32, M01B12.4, hpo-30, Y75B12B.13, T04F8.7, ncs-6, Y102A5C.2, T23F2.5, C50F4.16, clec-59, F21D5.6, F09F9.1,
Y43F8C.18, enu-3.1, Y58A7A.3, egl-47, cyk-4, srx-136, fbxl-1, C15H11.13, plpp-1.2, lron-10, ttr-25, F34H10.3, srd-41, gei-18, sfxn-1.4, nhr-147, cka-2, K09C6.7, str-181, E02A10.3, feh-1, fbxb-8, srg-47, dhs-26, T10C6.2,
dpy-4, che-11, bus-10, rgl-1, H10E21.4, F58D2.4, mod-1, C14B9.10, ugt-6, C06A6.4, glam-4, rpl-28, F40G9.18, hmg-11, fbxa-152, ZK909.6, acdh-12, scl-20, F53E4.2, wdr-12, inx-17, mlt-2, tim-1, kca-1, C04B4.2,
dod-20, nep-17, fezf-1, srh-297, hil-8, cylc-1, linc-114, gck-2, C48E7.6, jkk-1, Y37D8A.5, K08H2.5, tmem-17, bah-1, Y71G12B.10, F09C6.15, pqbp-1.2, ptr-24, cal-3, C16E9.1, R02E4.3, lro-1, K06A4.10, Y47D9A.5, C18A11.4,
C25F9.15, F57C2.5, tag-322, frpr-1, F54D12.1, sek-5, unc-49, hcp-3, C25H3.15, sru-3, fog-3, T22B7.8, mks-3, hap-1, frpr-13, usip-1, srv-32, lips-15, Y55B1AR.4, clec-240, F53F4.16, tep-1, C39F7.1, sri-37, ahcy-1,
C08B6.14, srh-208, rpa-2, snai-1, fbxa-17, cnc-10, chil-9, bud-31, klp-20, B0228.7, mrps-16, ZC334.7, clec-249, K07A1.5, fipr-24, ZK1098.2, F36H12.14, scl-18, srh-209, srh-212, F42A9.7, K06B4.15, F26B1.1, srw-137, Y105E8A.24,
str-162, F53E10.6, Y102A11A.3, cgh-1, R10E8.8, oac-40, eri-5, try-7, srh-288, srh-60, W09G3.7, col-53, Y50D4C.6, rpl-7, sms-2, rabs-5, W09C3.2, gpx-4, ztf-29, srx-125, srh-298, lbp-8, old-1, T28F4.6, irld-64,
btb-16, ttr-9, C10A4.13, srg-59, trx-4, blmp-1, sra-34, F58F9.11, nst-1, R13H7.2, rtkn-1, C25H3.14, srh-75, cTel55X.1, heri-1, lars-2, srxa-9, nlp-69, C53A5.11, fecl-1, abu-5, srt-65, gop-2, fer-1, aars-1,
srz-31, rilp-1, C41D11.3, ZK945.6, met-2, F21E9.2, K02F2.5, ins-12, faah-3, mbf-1, ctdh-1, C02F12.9, C06B3.7, mrps-34, mpz-1, Y37F4.7, pes-8, clc-24, M7.12, K02E7.6, C15B12.3, pgp-6, strl-1, sri-66, F55C9.3,
adt-3, Y116A8A.2, metl-17, adah-1, fbxb-49, pab-2, T27E7.1, pde-2, C49A9.3, C46H11.10, W01B11.1, W06H8.4, K08H2.3, cytb-5.1, W03B1.5, acer-1, eif-3.I, Y70C5A.2, F46B3.7, lin-32, C03F11.2, F01F1.2, sec-22, col-84, C04G6.2,
Y22D7AL.7, ttr-52, C31B8.12, swt-5, C39B10.1, cnk-1, srd-48, Y105C5A.26, C44C10.9, nhr-173, psf-3, T04A11.4, T26H5.4, R148.4, thn-6, Y105E8A.28, stdh-3, ugt-13, Y19D10A.10, gtf-2A2, frpr-11, Y59H11AM.4, prx-3, T26E4.9, F16B12.7,
F54D12.10, aexr-1, gtnt-19, C08E8.6, T23B3.6, F21A9.2, atz-1, K01B6.4, col-49, gcy-6, rpn-6.1, pro-1, klp-4, R06C7.6, pars-1, F10E9.5, mars-1, srd-29, zipt-3, apb-1, Y69A2AR.12, haao-1, pan-1, C14H10.2, Y71H2AM.3,
C05D12.3, acl-14, F26F2.2, C32B5.15, B0207.10, col-12, ddp-1, T28A11.22, ZK742.3, lgc-42, str-159, str-140, F44D12.10, srh-293, fipr-14, msrp-5, nhr-166, F15H10.12, clec-176, C25A11.2, tre-5, C24H12.11, srz-100, B0281.3, irk-2,
ZK105.8, pgph-1, C46G7.5, crml-1, D1014.4, Y27F2A.9, arg-1, gsp-4, C31H1.5, K05C4.9, C48E7.7, spe-18, M02D8.7, mocs-1, mog-5, Y58A7A.4, F56D5.9, fld-1, fbxa-183, Y42H9B.3, Y43F8B.22, F19B6.1, col-54, nlp-88, C54G7.1,
hpx-2, sru-9, swp-1, H12D21.9, pqbp-1.1, C42C1.6, Y32B12B.1, F46C5.10, F33D11.2, tbx-11, enee-1, srt-39, sqst-1, duxl-1, R07B7.6, egl-2, Y47D3A.14, C53D6.8, pgp-13, srh-305, ZK899.3, tmem-135, srd-40, prmt-6, his-39,
T05A8.6, Y39G8B.1, irld-30, F46B6.6, sru-12, Y51B9A.14, R160.3, Y6E2A.1, spd-5, spe-6, C30G4.4, Y26E6A.2, R08C7.11, F52D10.2, C36F7.5, nhr-133, ncam-1, C06A5.3, nhr-57, str-27, fipr-23, gop-3, rad-50, gld-3, C54C8.4,
col-105, W02D7.8, F48E3.9, col-62, R09H10.5, mans-3, ncr-1, T10E9.6, K07F5.8, T09F5.20, F25E5.9, F36A2.10, B0495.9, srx-92, nlp-33, Y43D4A.4, srt-74, cyp-14A5, fbxc-45, F02E11.4, F47D12.6, scav-1, Y19D2B.1, cpg-18, sqt-3,
F07C3.3, T12B5.15, nspb-10, dlc-2, cnp-3, ZK177.11, Y22D7AL.15, T07C12.10, air-1, sdha-2, cht-5, F46A8.3, syx-18, F54H5.2, C38H2.2, psf-2, F36D1.6, C03H5.6, ZC443.1, Y48G8AL.16, F57B1.9, Y60A3A.21, clec-21, C02G6.1, F54D5.7,
M02D8.5, clec-57, srx-8, fut-6, C04F12.12, col-125, srx-96, mans-1, K07E8.7, spv-1, srg-69, rpl-24, E02H9.3, H29C22.1, fbxc-32, T25G12.2, Y57E12AR.1, F13C5.3, srbc-24, R10D12.13, srh-271, C36C9.6, ZK1055.3, clec-226, F55A12.5,
argk-1, lin-23, dab-1, srg-57, mdh-2, T04B2.8, rps-7, C27A7.5, T27A1.2, C33F10.4, C26G2.2, T09B9.5, fbxa-94, unc-68, Y54E10A.6, R07G3.7, gldi-5, col-122, Y27F2A.11, ccep-97, Y113G7B.15, glh-2, T01E8.1, Y54E5A.8, asp-16,
W02D7.12, H12I19.116, rae-1, acly-1, hum-2, sptf-1, gfi-2, pdi-1, capa-1, Y32F6A.4, glb-17, C33A11.2, T19A6.4, ZK675.4, ugt-12, ZC373.3, ifd-2, zhp-3, srbc-36, tba-9, fbf-2, immt-2, C42C1.3, clec-181, T20D4.9,
imp-1, F45E6.1, srh-100, Y61A9LA.4, vmo-1, grl-9, frm-5.1, C10G8.2, inx-5, fbxb-34, phac-1, W05H12.2, nhr-12, wdr-46, srg-39, btb-7, dmsr-16, K04A8.2, chin-1, shw-3, H11E01.3, spp-19, F56F4.4, trpp-6, Y57G11C.41,
srw-107, clec-142, F22E12.1, str-227, rsd-3, nas-33, T25E4.2, samp-1, glrx-22, nhr-252, bre-5, srbc-17, slcf-1, T28A8.2, B0205.9, sre-47, chk-2, srh-174, srbc-76, D1005.6, lron-5, npp-25, Y41E3.22, C23H5.8, mig-18,
nspg-7.2, fbxc-48, mks-5, C23G10.7, skpo-2, fipr-28, swip-10, hil-4, swd-2.1, F35B3.7, F19B10.5, H14E04.3, C54C8.3, unc-42, F49E10.4, clec-8, rev-1, ama-1, frpr-21, vet-1, gras-1, sucg-1, gly-7, clec-85, K04H8.3,
aqp-9, vab-2, F28A10.4, fbxb-64, rib-2, fdgt-2, moc-3, C04G6.4, pstk-1, T09E8.4, faah-5, lact-6, F14H12.3, C30A5.4, col-7, thum-1, rnh-1.0, C06G1.1, dars-2, srx-97, C39E9.8, ceh-91, clec-158, hizr-1, E02H1.5,
puf-12, col-63, vwa-8, Y94A7B.11, H20E11.2, srj-21, sna-2, F35B12.9, lgc-52, smoc-1, T23G5.3, tag-276, Y62H9A.8, cyk-7, R12H7.4, C26D10.7, B0252.5, Y75B8A.7, ceh-63, K10D3.4, math-17, F22G12.8, str-172, 21ur-11407, T04C12.9,
srh-258, srt-18, gtnt-54, Y70C5B.1, cho-1, fbxb-26, nhr-129, tomm-20, spe-43, Y47D3A.20, cutl-17, mrpl-40, T10B10.8, Y38H6C.9, nimk-1, nhl-2, spr-2, tbx-7, col-142, pik-1, H12D21.10, F26A1.14, nars-2, atg-3, str-139,
sre-20, taf-4, clec-110, K01A6.5, C07E3.8, R11G1.2, C53B4.2, pqn-39, pals-40, C05C10.3, B0207.1, F54C9.7, srj-4, T01G1.4, Y49E10.21, srt-32, Y49E10.18, dhc-4, W03G9.9, fbxb-80, hpo-33, mam-1, gtsf-1, mmad-1, Y55H10A.2,
Y39G10AR.9, rad-51, glam-5, lin-11, vps-32.2, shn-1, F16H6.7, Y116F11B.2, metl-13, cwp-2, unc-132, ocr-3, kcnl-4, ifa-1, tmem-218, Y54G2A.38, pifk-1B, R03G8.6, F12E12.6, F56A11.6, dmsr-13, R05H11.1, bmy-1, C45G9.10, Y53C12B.7,
srh-97, H20E11.3, ZK1320.5, ZK896.1, K08F9.1, cyp-35A4, C50A2.7, lgc-17, ppfr-1, ptr-19, ZK265.7, F53A9.9, mboa-2, eif-3.F, abch-1, srap-1, alh-9, spr-4, srv-5, ahsa-1, sri-67, dcaf-13, T05A7.1, ttyh-1, cut-1,
srz-101, C09G1.4, bli-2, sosi-1, trpa-1, rpl-23, sel-5, ZK1240.6, T22C8.4, B0250.18, ZC455.1, T08B2.15, C32D5.11, hrpl-1, F11D5.7, unc-41, str-155, F45D11.14, jamp-1, srg-7, ZK1290.5, srw-109, W06D11.1, sri-77, F16H6.4,
gpx-6, bro-1, H10D18.1, ida-1, F44F4.3, ndx-4, M106.2, clec-260, pqn-87, apg-1, C02F12.8, lin-36, tag-343, ZK813.5, scrm-5, Y56A3A.33, chch-3, F23D12.10, F23B2.10, Y73B6BL.29, eri-6, C08D8.1, C09G9.3, acr-17, lin-38,
inx-3, let-721, Y75B8A.31, F55G1.1, C18E3.3, Y73C8B.2, arr-1, F22B5.5, clec-51, T08B6.1, str-61, myrf-1, bath-7, glb-28, sru-19, C53D6.10, mltn-9, T04F8.9, clec-256, ssp-36, Y48E1C.1, unc-18, arl-8, bath-37, Y57G11C.499,
K12H4.5, mon-2, fbxc-12, T09B4.3, gsk-3, F26D11.12, aph-1, rps-23, pzls-1, sru-30, spp-21, Y50D7A.13, casc-3, C54F6.6, F32B4.1, E02H4.8, pals-16, F20D12.7, Y55F3AM.11, Y57G11B.2, tbx-38, nlp-35, unc-45, vap-1, stn-1,
C10A4.10, gldi-7, K06B9.2, str-200, C17D12.5, F07G6.2, tat-2, T07D4.2, mtss-1, Y55F3BR.7, toc-1, col-45, cnc-11, F53F8.5, DH11.2, nlp-91, igdb-2, natc-2, cec-1, cash-1, F43E2.6, dlgr-1, C44B11.6, fbxb-37, F40F11.3,
dnj-29, F56C11.3, srm-2, ceh-82, T06D10.3, sdz-9, fbxa-112, C47A4.1, F18G5.5, fbl-1, mau-2, ckc-1, F32G8.2, T05A1.5, C24A3.1, R04B3.3, M02H5.8, ZK1248.17, F43C11.11, melo-1, Y37E11B.2, Y9C2UA.2, gtnt-4, tes-1, dpy-22,
F47C12.11, gplb-1, ins-11, grwd-1, ZK418.7, dac-1, F40A3.3, zig-6, Y41E3.18, spia-1, cey-2, arrd-6, rpl-36A, exc-1, F19B10.4, fbxb-101, T02B11.8, nhr-242, tmem-39, K05F1.9, T28B8.4, sre-19, Y4C6A.1, F46F5.13, gur-3,
F26F4.12, C02B8.7, R13D11.10, F22B7.3, tag-294, fan-1, ufc-1, srab-10, C56E6.4, pqn-11, R02F2.5, clec-232, T08E11.8, twk-2, dhp-1, clec-109, F47C12.12, C10C6.3, F53H4.3, mig-23, C11H1.8, F32H2.7, lec-5, T22F7.4, T12G3.2,
spig-15, W08F4.12, Y39A3A.4, Y44F5A.1, F49H12.2, fipr-7, clk-1, scl-14, F46A8.6, T15B7.1, Y82E9BR.1, nhr-35, R07B1.13, ttr-22, ilkp-1, sri-7, H05L14.2, C29F7.10, sri-14, srx-9, F20B10.3, lgc-47, mdt-9, nas-29, srt-33,
pept-1, F40B5.2, cutl-12, seu-1, pugs-7, pbrm-1, tag-151, lgc-29, mca-3, rga-4, ksr-1, swan-1, srj-29, hprt-1, T08G5.2, T09B9.1, F52E1.3, cfh-1, rpn-5, dhs-19, let-522, nsph-4.3, clec-55, F27D4.8, F07H5.7,
cdk-12, str-175, Y43H11AL.1, mboa-3, wdr-5.2, sulp-4, fbxa-46, hmit-1.2, F20G4.2, F21A3.2, B0273.1, grl-13, F56A11.5, W04G5.9, rmh-2, aps-3, Y51A2B.9, irg-4, C54E10.10, B0524.3, swsn-2.2, fbxa-144, F41C6.6, D1086.18, aptf-1,
Y37H2A.1, asah-2, F58G1.2, ndua-2, C08F11.2, F36H12.4, W06F12.2, F08F3.8, T12D8.10, C32E8.1, Y47G6A.7, cdc-25.3, madf-10, drsh-1, F36A2.11, unc-4, pas-5, nas-18, T10B10.9, unc-122, srd-3, rabx-5, C35D10.17, srv-30, M05D6.1,
K10B4.3, msrp-2, R10E11.6, T22F7.3, sru-7, Y46H3D.1, D1081.5, clec-263, asg-2, aakb-1, K02F3.12, ucr-11, nspd-4, C14E2.3, lin-10, mlc-4, nssp-72, Y19D10B.4, cri-1, T02G5.11, F01F1.14, irld-1, F55C9.6, W04G5.16, wht-2,
fbxa-86, srh-7, Y18D10A.22, col-76, K11G9.5, ifa-3, bath-29, Y110A2AL.1, clec-165, C38C10.3, twk-12, cpt-1, pfk-1.2, gld-1, F56C4.2, C28D4.10, ZK1055.6, sphk-1, kbp-2, lelo-1, sop-2, B0207.9, ppw-1, clec-5, sdz-6,
spp-8, suds-3, prmt-1, Y76B12C.9, F22B5.4, Y49F6B.13, Y105C5A.12, suro-1, rad-54.L, F58G1.13, sesn-1, str-13, his-7, tbb-1, Y22D7AR.7, clp-1, F36H5.4, C35A5.10, grdn-1, cec-8, mec-18, nspg-6, ttc-39B, nra-4, str-220,
fubl-2, dhps-1, F02A9.1, pry-1, rbd-1, timm-17B.2, T25B9.8, cest-28, meg-3, gtnt-45, enpl-1, VZK822L.2, Y76B12C.3, T10B5.2, F35A5.2, C33E10.5, Y57G7A.11, nep-13, srx-68, R11D1.1, gip-1, K10H10.7, B0546.5, C06E7.2, oac-42,
algn-7, tsen-34, gldi-6, T22B7.4, ebp-3, sri-2, srh-50, Y39A1A.20, sri-13, R10D12.8, dim-1, F54D5.3, inpp-4B, Y45G12C.16, nhr-107, srx-2, Y23H5B.8, srd-66, F33D11.10, C31A11.13, sru-6, T08G2.2, his-24, C29F9.6, fipr-29,
K03C7.3, myo-6, ift-139, T08D10.4, W02H5.5, pbs-3, T01G5.8, rsa-2, fbxa-181, srg-1, fbxb-108, Y45F10B.3, catp-5, prp-18, ttr-44, F39H12.3, ced-12, del-8, rad-54.L2, nas-12, twk-39, Y54F10AL.1, Y67D8C.2, srb-17, rcan-1,
D1046.16, F59A3.8, F55G7.4, acdh-6, F25H2.4, T10G3.1, tbc-9, sul-3, Y53H1A.7, rbm-22, ceh-2, Y87G2A.20, fbxa-71, F48F7.3, Y75B8A.39, C45E5.1, T05E7.1, F28B3.10, nssp-74, dct-13, idpp-6, C06E2.5, his-4, F49D11.3, pvf-1,
W01C8.5, nssp-70, Y40H7A.10, C46E10.2, plc-4, Y67A10A.11, snrp-27, B0507.4, txt-11, srsx-11, R10E4.11, pals-11, fbxa-98, R160.4, F53G2.2, R02F11.3, K09C6.9, clec-248, cox-6A, R07B1.9, ipla-5, bbs-2, Y53C12A.3, K09C6.6, C46E10.8,
F18A1.1, clec-229, F41H10.3, ego-2, lin-61, C18D4.8, hmg-20, W03C9.6, galt-1, F40A3.6, nas-4, erfa-1, C10G11.8, utx-1, F41E6.7, R07E3.4, selt-1.2, lgmn-1, F22B3.7, F14F8.14, T26E4.4, lgc-30, ints-11, gst-10, H06H21.36,
ZK669.2, tax-4, smg-5, Y18D10A.21, cpf-1, col-36, C29F3.3, josd-1, vha-10, scl-12, H12I13.1, pigc-1, tag-229, unc-96, lev-10, gpcp-1, Y54E2A.4, R148.3, memi-2, F02H6.3, F25E2.3, rpy-1, kin-9, npr-38, srh-78,
str-231, F59B8.1, sulp-6, clec-29, C54C6.7, math-48, ZK673.4, srh-130, srsx-16, W04H10.6, F36D1.4, Y36E3A.2, fbxb-99, F36F12.7, srbc-57, Y71H2AM.6, F14D2.8, tap-1, E02C12.10, lin-29, F59B2.12, F08F8.7, T24E12.3, cuti-1, C27A2.12,
fbxa-148, F44E5.3, Y73B3A.9, usp-46, gpa-17, Y47H9C.15, crld-1, srg-30, delm-1, H20J04.1, ins-1, F58F9.1, drd-5, F23C8.8, fbxa-145, C03B1.2, aqp-11, ugt-49, C31H1.2, pal-1, rfc-1, phdh-1, Y39G8C.2, C52A11.3, cyp-35B1,
C39D10.11, F57C9.4, ztf-22, C33H5.13, D1022.5, K06H7.2, twk-33, Y14H12B.1, prp-4, ddx-46, ant-1.4, spot-1, nduv-2, M116.1, F02E11.7, ZK84.5, lys-9, maph-1.1, abu-9, ttr-50, T27F6.7, pgp-14, tpi-1, cwn-2, nte-2,
C13A2.3, hda-1, gtf-2F2, tmyb-1, F01F1.11, glb-33, K08E5.1, cest-7, nhr-34, srz-53, F26F2.10, C32E8.9, chs-1, nphp-1, B0207.7, Y40B10B.1, F31E9.3, C01G10.14, Y17D7C.2, nhr-228, agef-1, gei-17, Y52E8A.1, ttx-1, Y14H12A.2,
hpo-9, tsp-18, B0511.17, C06H5.12, clr-1, srw-127, ttr-57, unc-40, met-1, T24A6.16, plk-3, K07A1.6, Y38H8A.2, cyp-13A7, irld-53, sra-7, F52D1.2, Y47D7A.3, F14F7.5, C17E4.1, W03D8.7, ccct-1, T20D4.17, Y20F4.4, K08D8.7,
Y57A10A.2, cyp-35B3, his-21, F46B6.4, sra-13, par-1, fbxa-90, F41G3.20, F15A4.10, srbc-20, F56A4.4, inx-16, rfl-1, srt-73, toe-1, oac-54, F41E7.6, mboa-6, C35D6.4, sams-4, nap-1, Y54F10BM.12, M04D8.8, fmo-1, dmsr-3,
nspg-5, ZC513.14, cest-31, ZC53.4, riok-2, faxc-1, F19H6.6, F36A4.2, nspg-14, F35G2.3, sqv-6, cdr-6, E03H4.11, nlp-22, lhgd-1, Y39G8B.9, F01G10.9, D2062.5, bir-1, slc-25A37, dkf-1, str-217, dnj-12, C09E7.5, srab-17,
rbg-2, epic-3, mxl-2, C30F12.5, ppt-1, Y39F10C.3, perm-5, egc-1, C49H3.16, fbxb-28, H12D21.2, F38B7.2, C31H5.6, F38A1.6, smg-1, K03H6.4, T19B10.5, F47G4.5, cpx-1, npr-16, egg-6, F59E12.3, spp-2, hinf-1, R09H10.2,
Y116A8C.38, F18H3.1, T21G5.2, F35F11.3, eif-2beta, bath-5, H23L24.1, R52.4, dhs-15, F14B8.5, ced-9, mtm-1, C18A3.7, Y34D9A.8, C16C8.17, kin-34, ncs-7, pqn-52, srx-50, nac-2, F09B9.4, srbc-81, clec-123, K08E4.7, C09H5.1,
F42G4.5, Y53F4B.17, nit-1, fipr-25, W04E12.2, mrpl-49, Y52E8A.2, aexr-2, ugt-45, D2045.5, Y53C12A.7, eelo-1, F46F5.8, B0310.3, clec-39, trpp-10, srb-5, flp-8, srbc-65, ncs-1, ins-2, patr-1, dpf-2, spe-58, C52D10.1,
rpc-2, Y73F8A.15, C16A11.10, str-185, T13F2.6, lbp-4, tbb-2, stt-3, T13B5.9, F41H10.12, nssp-17, nhr-290, Y50D7A.12, sra-10, slc-30A9, C46H11.2, papl-1, F02D10.3, Y53G8AL.3, msi-1, C26E1.2, pigt-1, Y47G6A.5, dcn-1, tmed-3,
F47C12.8, rpl-27, R10H10.3, egg-5, Y17G9B.5, F25E5.8, W05H7.1, T25B9.6, set-17, csn-1, vms-1, vab-19, spl-1, K03B8.14, cyn-12, syd-9, ife-5, cdh-4, math-6, R08A2.1, Y54G2A.42, best-13, tsen-2, mrpl-28, F41H8.1,
F13E9.13, irld-32, dph-3, T15H9.5, T08G3.11, Y51F10.4, M6.4, cec-5, srw-8, sptf-3, sri-10, gst-44, his-20, sdhb-1, ttr-2, vglu-3, T12A7.7, R31.2, nlp-17, ifp-1, nhr-99, ZK1307.4, T11B7.1, F26F2.7, Y113G7A.22,
C32A9.1, lbp-5, R08D7.5, dnj-19, K05G3.1, F58F9.10, C55B6.1, Y71F9AL.6, ced-13, syx-2, nspg-7.1, elo-4, str-166, Y54G2A.26, str-165, fbxa-74, F56C4.1, srd-34, gfi-1, M03F8.6, pmk-3, syp-5, csp-1, bli-5, ZC15.1,
nrde-2, F13G3.6, gcn-2, C14A11.6, C05C8.5, oct-1, ulp-2, copa-1, srab-26, txdc-15, fip-4, F07C6.4, srd-74, lec-9, C33B4.4, C13B9.2, srh-95, T13F2.4, ZK858.8, grl-18, E03H4.4, cox-6B, kola-3, perm-4, F20E11.17,
pgp-8, F56A8.4, K09D9.9, srd-15, R05A10.2, rgs-7, srg-60, ugt-4, F01G12.1, pch-2, W01B6.5, grl-27, fbxl-3, F25H5.10, C30E1.7, lido-10, isy-1, R03C1.1, unc-51, T23B5.3, hyls-1, mtd-1, srlf-14, plrg-1, F29C4.4,
F59A7.2, srbc-56, npr-35, srj-13, F41E7.2, ccpp-1, ulp-1, rsp-6, nhr-143, gpdh-3, dcs-1, R01H2.7, F20B6.6, ZC190.7, lgc-22, C44C1.1, T06G6.3, nhr-19, txt-5, C31H1.7, F22E5.1, srsx-19, T19D7.5, hda-6, glb-25,
inx-6, aagr-2, alx-1, R166.3, C32E8.4, Y69E1A.8, C08E8.3, Y57G11C.33, R09D1.12, col-153, igcm-2, str-60, sri-39, C43D7.7, srj-57, let-653, R05D11.9, fbxo-11.2, K06H7.8, F58A6.2, him-17, Y17G7B.12, npp-21, srz-94, cebp-2,
Y38E10A.22, srbc-10, Y73B3B.3, F38A5.8, R13A1.7, srb-16, cgef-1, T08B1.4, flp-22, srw-22, F21D5.3, lelo-3, mac-1, F58E6.13, nlp-56, basl-1, srg-25, lipl-5, mppa-1, F35G12.7, snpn-1, chil-13, srv-3, fasn-1, Y47H9C.8,
B0001.4, M153.5, H08M01.1, F31E9.6, hcp-4, irld-14, T09F5.12, C15A11.4, str-39, F47B7.5, alg-3, F02H6.2, F35C11.3, nhr-238, F16F9.4, npax-4, H12I19.8, enu-3.5, T26C11.4, pot-3, cht-1, tag-196, clec-247, F27C8.3, fbxa-35,
ZK402.5, Y37E11AL.2, wdr-48, F08D12.3, nlp-34, ZK721.4, F59E12.6, W04A8.6, srh-281, F36H12.5, F17E9.16, twk-42, ogt-1, mdt-31, C15C8.8, Y116A8A.6, C34B7.1, gtnt-43, ndx-6, kvs-3, rbbp-5, oac-14, W04G3.7, F55F1.2, tns-1,
nsph-4.1, Y45F3A.9, C17F4.8, nkat-3, D1086.3, psf-1, W03F11.5, prde-1, tmem-189, cyp-37A1, fbxa-99, cwc-15, F31B9.2, ooc-3, K08C9.1, Y53F4B.24, fbxa-139, lin-52, F59A2.2, lec-3, srh-216, str-64, gei-13, vab-10, dach-1,
Y57G11A.4, ZK355.2, gpa-18, dhhc-14, C04A11.2, fbxc-55, F56A8.5, ppgn-1, Y41D4B.4, rod-1, R10E8.6, cmd-1, meg-1, C17H12.10, C09G9.1, hpo-39, nssp-87, nas-17, T13H5.1, msp-74, C17B7.14, C06E2.1, ppm-1.H, itx-1, hsf-2,
cht-2, wshc-2, pals-25, nhr-164, bath-2, srh-169, C02E7.10, nhx-4, Y11D7A.3, wago-5, F28E10.5, mtx-2, srsx-34, ugt-48, dct-6, clec-119, srt-13, dsc-4, pef-1, dlc-3, sri-70, cyp-34A6, W09G12.10, Y22D7AR.6, zyg-1,
pcn-1, srx-38, K08D8.5, nck-1, lgc-34, F19G12.8, idpp-8, cyp-35D1, R10E9.3, flp-23, nlp-27, T20D3.11, grl-6, F26F2.13, Y43F8C.5, vps-15, Y71H2AM.20, H23N18.6, gly-1, Y62H9A.13, C05C10.7, pri-1, srx-3, F35E12.6, flp-1,
sra-1, hacl-1, clec-15, C28C12.1, srw-24, C14A6.7, pro-2, cfim-2, Y53F4B.12, aat-8, ham-3, srg-31, R01B10.2, ckb-1, fbxa-24, E03H12.5, F43E2.1, F36H1.11, fbxc-33, mrpl-54, kin-33, T23B12.5, C13A10.1, ztf-14, F59F5.4,
dhsl-4, F30A10.14, str-120, T10B5.8, zipt-1, B0454.26, hsp-16.49, cyp-33E1, C03E10.1, cyp-14A2, str-43, Y54E10A.17, srdf-2.1, laf-1, W02H5.9, mex-1, dnj-16, F19B10.1, bet-1, nlp-48, nssp-20, W02D7.9, unc-115, clec-45, F59A6.2,
T16G1.4, pho-6, R09A8.9, F41C6.2, gcy-20, T06D8.10, irld-16, parn-1, lgx-1, srh-19, fbxa-40, hmit-1.1, srg-56, R11G10.3, nrfl-1, tag-209, fbxa-168, T13C5.9, R11G11.3, rnp-9, cul-5, srv-10, C01G6.3, col-106, fbxa-53,
pals-34, crn-1, calu-1, F48C1.11, lron-13, asp-4, spd-2, F22E5.7, C50F4.10, C28A5.1, T24G10.2, swah-1, fis-2, ncx-4, ZK795.2, gpd-4, gclm-1, fipr-27, T05C12.8, C18H7.6, cysl-1, clp-3, Y37E11AM.2, cest-32, efa-6,
T26H5.10, kel-10, F11C1.9, tag-280, srh-35, clik-2, set-18, K04A8.3, R06B10.2, scav-6, Y41C4A.22, F45D11.15, pqn-37, F42E8.1, B0024.11, F42A6.6, F53E10.1, moc-6, tftc-5, gcs-1, Y54F10AR.1, K05F1.1, nhr-115, spp-15, F54F2.7,
msp-78, bltp-2, vps-52, unc-29, mma-1, C46F2.1, math-10, him-3, cyc-2.2, T08B6.9, 21ur-10290, asp-2, cpr-3, hop-1, pcrg-1, math-44, str-214, C50E3.11, C41D11.9, hlh-10, unc-55, F22E5.6, F48G7.10, C23H4.8, F10G2.2,
F46E10.2, T01B7.13, rpb-6, H20E11.1, srx-104, F20D6.8, 21ur-11429, cest-9.1, srh-257, hbl-1, nas-8, srw-140, dmd-6, ZK686.6, thoc-2, mtm-10, srw-9, C49A9.10, T19C9.8, acl-6, ZK185.1, abf-4, Y47G6A.14, T20D4.8, C46H11.1,
Y95B8A.2, F16B12.1, gls-1, F18E9.7, T24B8.7, F17E9.5, gly-13, ZC376.8, glb-2, F29D10.3, sptf-2, srv-9, B0524.2, T06C12.9, pxn-1, spd-3, C06H5.11, bath-42, dmsr-12, F17E5.2, scbp-2, C01G10.4, tyms-1, C09E8.4, srz-78,
C18G1.9, acy-4, K02C4.2, daf-9, nssp-88, ZK757.10, fbxa-150, srh-30, T04C9.1, F21H12.2, srx-32, B0207.6, K09E2.1, got-2.2, math-5, C14A11.9, F32D8.4, fbxa-170, cyp-33C5, san-1, prhg-1, B0218.7, 21ur-14652, T28C6.11, T04C12.1,
R03G8.4, clec-141, fic-1, srh-4, srh-308, W03F9.3, srb-6, 21ur-15405, ran-3, str-170, pigs-1, Y48C3A.1, Y57G11C.31, vps-72, vab-1, F25H2.7, eif-3.H, F13A7.1, srh-82, scl-26, nhr-168, fbxc-10, C06E1.11, srj-26, T24C12.4,
R04B3.2, R03G8.3, exoc-8, F46B6.13, T25B2.1, clec-157, nhr-202, twk-9, ptr-10, nssp-41, snap-29, osta-2, T05F1.4, C06C3.12, pie-1, F39H12.1, ergi-2, ugt-56, F07B10.4, chil-3, spi-4, sut-6, mpc-2, R07E5.17, F09F7.6
